microRNA set: cyclin-dependent protein serine/threonine kinase inhibitor activity (GO:0004861)
Species: Mus musculus
Database: miEAA, GO Annotations indirect mature

microRNAs (24):
mmu-miR-10b-5p, mmu-miR-1192, mmu-miR-181b-5p, mmu-miR-221-3p, mmu-miR-222-3p, mmu-miR-223-3p, mmu-miR-291a-3p, mmu-miR-291b-3p, mmu-miR-294-3p, mmu-miR-295-3p, mmu-miR-302d-3p, mmu-miR-335-3p, mmu-miR-344d-3p, mmu-miR-344e-3p, mmu-miR-369-3p, mmu-miR-374b-5p, mmu-miR-377-3p, mmu-miR-410-3p, mmu-miR-495-3p, mmu-miR-503-5p, mmu-miR-590-3p, mmu-miR-615-5p, mmu-miR-706, mmu-miR-874-3p
